Organism: Mus musculus (genes given as human orthologs)
Source: Harmonizome dataset ChEA Transcription Factor Binding Site Profiles
Set type: transcription factor binding site profile
Association: gene-transcription factor binding site profile associations from low-throughput or high-throughput transcription factor functional studies
Measurement: association by data aggregation

Genes (1485):
AAR2, ABCA17P, ABCA2, ABCB8, ABCC3, ABCC5, ABHD13, ABHD17A, ABR, ABTB2, ACBD4, ACKR1, ACP3, ACSM2A, ACSM3, ACTA2, ACTR1A, ACTR3, ACY1, ADAM1B, ADAP2, ADD3, ADGRE4P, ADGRF4, ADIPOQ,
ADIPOR1, ADNP2, ADO, ADRM1, AGAP2, AGBL5, AGER, AGFG2, AGGF1, AGL, AGPAT1, AGPAT5, AHNAK, AIP, AIPL1, AIRE, AK5, AKAP7, AKNA, AKR1B10, ALDH3B1, ALOX12, ALPK2, ALPK3, AMD1,
AMIGO1, AMT, AMZ1, AMZ2, ANAPC1, ANKLE2, ANKRD49, ANKRD52, ANXA1, ANXA13, ANXA9, AP1B1, AP1M2, AP2B1, AP4E1, AP5B1, APP, AQP12A, AQP3, ARF5, ARHGAP17, ARHGAP26, ARHGAP27, ARHGAP31, ARHGAP45,
ARHGAP9, ARHGEF11, ARHGEF2, ARHGEF33, ARID3A, ARIH2, ARL16, ARL4A, ARMC7, ARSA, ART4, ASCC2, ASPG, ASPH, ASPN, ASXL1, ASXL2, ATAD5, ATG4D, ATOSB, ATP13A2, ATP2A2, ATP2B1, ATP5IF1, ATP6V1D,
ATP6V1G1, ATP6V1G2, ATXN7L2, AURKB, AXDND1, AZGP1, B3GNT3, B4GALNT3, BACE2, BAD, BAHD1, BAMBI, BAP1, BAZ2A, BBS9, BCL11A, BCL11B, BCL2L10, BCL2L11, BCL2L13, BCL6B, BCS1L, BFSP1, BGLAP, BICDL2,
BIRC3, BIRC5, BNC1, BORCS6, BPHL, BRD2, BRD3, BRMS1, BSPRY, BST1, BTBD2, BTN2A2, BTNL2, BYSL, BZW2, C12orf57, C12orf71, C16orf96, C1R, C1RL, C2CD2, C2CD4C, C2orf68, C4B, C5orf63,
C8orf82, C9orf50, CA3, CA9, CACNB1, CACYBP, CALB2, CALCA, CALCB, CALU, CAMK2N2, CAMTA2, CAPN5, CAPZA2, CARMIL1, CARMIL2, CASP1, CASP12, CASP4, CASP8AP2, CASP9, CASQ1, CATSPER4, CAV2, CAVIN1,
CBFA2T3, CBLN3, CC2D1A, CC2D1B, CC2D2A, CCDC126, CCDC158, CCDC162P, CCDC166, CCDC177, CCDC198, CCDC28B, CCDC80, CCDC83, CCDC86, CCDC88A, CCIN, CCL2, CCL4, CCL7, CCM2, CCN4, CCND3, CCNDBP1, CCNG1,
CCP110, CCR7, CCT4, CCT6A, CD14, CD28, CD300A, CD300C, CD300LB, CD300LF, CD302, CD44, CD63, CD68, CD7, CD79B, CD82, CD9, CDC16, CDC25B, CDC42, CDC42EP5, CDCA5, CDH15, CDH23,
CDH3, CDHR3, CDK5RAP2, CDKN3, CDR2L, CEBPB, CEL, CELA1, CELA2A, CELF5, CENPK, CENPO, CEP152, CEP170, CERKL, CFAP141, CFAP144P1, CFAP20, CFL1, CHAD, CHCHD5, CHCHD6, CHEK1, CHPT1, CHRNA9,
CHST3, CHST5, CHURC1, CILP, CIMAP3, CIMIP2B, CIROZ, CLASP1, CLCA2, CLCA4, CLDN19, CLEC12A, CLEC4E, CLEC5A, CLHC1, CLK3, CLMP, CLN8, CLPS, CLTB, CLUH, CMAS, CMBL, CMIP, CMTR1,
CNGA3, CNIH4, CNKSR1, CNOT4, CNPY3, CNR2, CNRIP1, CNTNAP1, COL27A1, COL4A5, COL7A1, COMMD5, COMMD8, COPZ1, COQ7, CORO1B, CORO6, COX6A1, COX6A2, COX7A2, COXFA4L3, CPEB4, CPLX3, CPXM1, CRK,
CRLF3, CRTC2, CRYGA, CS, CSF2RA, CSF2RB, CSGALNACT1, CSHL1, CSNK2A2, CTBP1, CTPS2, CTSF, CTSK, CUL3, CUL9, CWF19L2, CYB561, CYP4A11, CYTH1, CYTH4, CYTIP, CZIB, DAPK3, DAXX, DBNL,
DCAF7, DCAF8, DCLRE1C, DCPS, DCTN1, DCTN4, DCUN1D3, DCUN1D5, DDIT3, DDX39B, DDX41, DDX47, DEFB119, DEFB128, DEFB129, DEGS1, DERL2, DGKZ, DHRS11, DHRS13, DHRS7B, DIAPH1, DIRAS2, DLX2, DNAAF10,
DNAAF2, DNAAF5, DNAH1, DNAH2, DNAJB7, DNAJC16, DNAJC28, DNAJC7, DNASE1L2, DNMT3B, DNTTIP1, DOCK7, DONSON, DPCD, DPEP3, DPPA5, DPYS, DQX1, DRAM2, DRC10, DSN1, DSPP, DTNBP1, DTX4, DUOX1,
DUSP12, DUSP16, DUSP22, DUSP28, DUSP4, DVL2, DYNC2I2, DYNLRB1, DYNLT2, DYNLT2B, EAF2, EBAG9, ECE2, ECEL1, ECPAS, ECSCR, ECSIT, EHD1, EIF2AK2, EIF2B2, EIF3B, EIF3J, EIF4A1, EIF4ENIF1, EIF5A,
ELANE, ELAPOR1, ELMOD2, ELP5, EME1, EMG1, ENC1, ENDOG, ENKD1, ENO3, ENTPD7, ENTPD8, EPB41L4B, EPCAM, EPM2AIP1, EPS8L1, ERCC4, ERGIC3, ERI2, ERO1A, ESYT2, ETNK1, ETV6, EVI2A, EXD2,
EXOSC4, EYA3, F10, F12, F3, F7, FAABTP, FADS1, FAIM2, FAM110B, FAM110D, FAM120A, FAM167A, FAM234A, FAM91A1, FANCE, FARS2, FASTKD1, FAU, FAXC, FBLIM1, FBXL12, FBXL19, FBXL21P, FBXL5,
FBXL6, FBXO22, FBXO24, FBXO27, FBXO47, FBXW11, FBXW5, FCF1, FCGR1A, FCGR2B, FGD4, FGFBP3, FGL2, FIBP, FITM2, FKBPL, FLI1, FLNC, FLYWCH1, FNBP1, FNDC8, FNIP2, FNTB, FOXO3, FPGS,
FREM3, FREY1, FRG1, FXYD2, FXYD4, FYCO1, FZD7, GADD45A, GADD45B, GALNT14, GALNT5, GAMT, GANC, GAPDH, GARIN4, GARIN5B, GARS1, GAS2L3, GATA3, GATA4, GBA2, GCC2, GCH1, GCNT1, GCNT2,
GCSH, GDF3, GDI2, GDPD1, GEMIN8, GFPT1, GGA1, GGA3, GGT1, GGTA1P, GIT2, GJA10, GLIS2, GLOD4, GLTP, GLYCTK, GMFG, GNA14, GNAI3, GNAQ, GNB2, GNB3, GNRH1, GON4L, GP6,
GPATCH2L, GPBAR1, GPD1L, GPD2, GPR141, GPR61, GPR84, GPRC5C, GPT, GRAMD2B, GRAP2, GRINA, GSDMA, GSTK1, GSTO2, GSTT4, GTF3C2, GTPBP1, GTPBP2, GUK1, H1-4, H2AJ, H2BP2, H3C2, H3C8,
H4C14, H6PD, HCAR2, HCRT, HEATR9, HEXA, HEXIM2, HHATL, HHEX, HIPK4, HKDC1, HLA-A, HLCS, HM13, HMG20B, HMGB1P1, HMGCS2, HNF1A, HNRNPA0, HOGA1, HPDL, HPGDS, HS3ST2, HSD17B2, HSD17B3,
HSD17B8, HSPA12B, HSPB1, HVCN1, HYAL2, HYOU1, ICE2, IFIT1, IFNA14, IFNA4, IFNAR2, IFRD2, IFT122, IGF2BP3, IGFL3, IGSF6, IKZF1, IL15RA, IL31, IL36RN, IL40, IMPA1, INCA1, ING1, INPP4B,
INPP5B, INSRR, INSYN1, INTS5, IP6K3, IPO8, IQCC, IRF4, IRGQ, ISLR2, ISY1, ITGA5, ITGB2, ITPKB, ITSN1, IVNS1ABP, IZUMO4, JAK3, JMJD8, KANK3, KBTBD2, KBTBD3, KCNAB3, KCNK7, KCTD20,
KDM2B, KDM6B, KDR, KHDC4, KIAA0930, KIF14, KIF1B, KIF24, KLF10, KLF9, KLHDC1, KLHDC10, KLHDC8B, KLHDC9, KLHL25, KLHL27, KLHL40, KLK10, KLRC3, KMT2C, KNG1, KNOP1, KNTC1, KRI1, L2HGDH,
LALBA, LAMC1, LAMP1, LARP1, LCP2, LEFTY2, LEPROTL1, LHFPL6, LILRB4, LIME1, LIPC, LIPN, LITAF, LMO1, LOC728392, LOXL3, LPAR6, LRP4, LRRC2, LRRC32, LRRC63, LRRK1, LRRK2, LSM12, LSM4,
LTA4H, LTBP4, LUC7L, LY6G6C, LY9, LYN, LYSMD1, M6PR, MACF1, MACO1, MAGOHB, MALAT1, MALT1, MAML1, MANBAL, MAP3K14, MAP3K20, MAP3K3, MAP4K2, MAP6, MAPRE3, MAST2, MATN3, MBD2, MC1R,
MCEMP1, MCTP1, MDFIC, MDM4, MED4, MED6, MEF2D, MELTF, METRNL, METTL1, METTL21A, METTL8, MGRN1, MIB1, MIF4GD, MIOS, MIP, MIR103A2, MIR130B, MIR142, MIR146B, MIR152, MIR185, MIR199B, MIR21,
MIR22, MIR24-1, MIR29A, MIR301A, MIR323A, MIR340, MIR381, MIR411, MIR671, MIR758, MIR874, MIRLET7G, MKRN1, MLH3, MLLT1, MLLT10, MLLT3, MMP12, MMP19, MMP25, MMP8, MNT, MOB3A, MOG, MPHOSPH9,
MPIG6B, MPV17L2, MRC1, MRPL12, MRPL28, MRPL39, MRPL45, MRPS10, MRPS24, MRPS5, MS4A3, MS4A7, MSRB3, MSS51, MSTO1, MTDH, MTERF4, MTF2, MTHFD1L, MTMR2, MTPAP, MTREX, MTRF1L, MTVR2, MXD3,
MXI1, MYBL1, MYD88, MYL6B, MYO1C, MYO1E, MYOG, MYOM3, NAA35, NAA38, NAA80, NAGLU, NAGS, NAMPT, NASP, NATD1, NCF1, NCF4, NCKAP1L, NCKIPSD, NCOA3, NCOA6, NCOA7, NCR1, NDRG1,
NDUFA11, NDUFA7, NDUFAF7, NDUFS4, NDUFS8, NEAT1, NEK6, NELFE, NEPNP, NEU2, NFAT5, NFKBIL1, NFS1, NHERF1, NHERF4, NIFK, NINJ1, NIPAL4, NKAPD1, NKD2, NLRP3, NLRP5, NME2, NMI, NMRK2,
NMT2, NOD2, NOL7, NOTCH3, NPAS2, NPFF, NPL, NPRL3, NPTN, NQO2, NR4A3, NRIP2, NRROS, NSDHL, NSL1, NUAK1, NUAK2, NUB1, NUDC, NUDT15, NUDT17, NUDT8, NUP210L, NXF1, OFD1,
OGDH, OGFRL1, OLIG1, OPN1SW, OPN5, OPRL1, OR10H3, OR11G2, OR2D2, OR52A5, OR52N4, OR5B21, OSCAR, OSM, OTUB1, OTUB2, OTUD3, OTULIN, OTX1, OXCT1, OXR1, P2RX3, P4HA1, PABPC1, PAIP2B,
PAK1IP1, PAK2, PALM, PAN2, PANK4, PAPPA, PAQR6, PAQR7, PARL, PARVB, PATL1, PATZ1, PBX2, PCBP2, PCDH1, PCDHGC4, PCGF2, PCIF1, PCNX2, PCTP, PDC, PDCD1LG2, PDE6H, PDE8A, PDE9A,
PDGFRL, PDHX, PDIA2, PDIK1L, PDXP, PDZD11, PEAK1, PEAR1, PEDS1, PEF1, PELI1, PELI3, PER1, PES1, PEX2, PEX3, PFN1, PGA5, PGAM1, PGAM2, PGAM5, PGGT1B, PGK1, PGK2, PGM1,
PHACTR1, PHB1, PHF12, PHF14, PHF20L1, PHF21A, PHGDH, PHLDA1, PHOSPHO1, PI15, PI4K2A, PIAS3, PIERCE1, PIGG, PIGX, PIK3IP1, PIK3R5, PIM3, PIP5KL1, PITPNM1, PLA1A, PLA2G2A, PLA2G2E, PLCD3, PLCG1,
PLD1, PLEKHA1, PLEKHD1, PLEKHG6, PLEKHM1, PLEKHO1, PLPP5, PLSCR3, PLXDC2, PLXNA1, PM20D1, PML, PMP22, PMVK, PNMA3, PNPLA1, PNPLA5, PNPO, PODXL2, POFUT2, POLD4, POLDIP3, POLE3, POLR1A, POM121,
PON1, POPDC2, PPIL1, PPIL6, PPM1G, PPM1L, PPME1, PPOX, PPP1R21, PPP1R3G, PPP2R5E, PPP3R1, PPP4R3B, PRAM1, PRCC, PRCP, PREX1, PRG3, PRKACA, PRKAG2, PRKAR1A, PRLH, PRM2, PRMT2IP, PRORSD1P,
PRPSAP2, PRR11, PRR29, PRR3, PRRT3, PRSS23, PRSS42P, PRSS45P, PRTN3, PSAP, PSMB3, PTGES2, PTGES3, PTGES3L, PTMS, PTPN1, PTPN13, PTPN2, PTPRCAP, PUM3, PURB, PYGB, QPCT, QSOX1, RAB17,
RAB1A, RAB36, RAB3IL1, RAC1, RACGAP1, RAD51D, RAD54B, RALGAPA1, RANBP6, RANBP9, RAPGEF6, RASAL3, RASGEF1A, RAVER2, RBKS, RBM15, RBM17, RBM34, RBM41, RBM47, RBM4B, RBPMS, RBPMS2, RCHY1, RCN2,
RDH10, RDH11, REEP5, REEP6, RELA, RET, RFX1, RFX2, RFX7, RGS1, RHBDD3, RHOU, RIMOC1, RIPK1, RMND1, RMND5B, RNASEH2C, RND1, RNF130, RNF144A, RNF180, RNF181, RNF186, RNF187, RNF34,
RNF41, RNFT2, RNPEPL1, ROCK2, RPAP1, RPL10A, RPL23, RPL3L, RPL4, RPL7, RPL8, RPN1, RPP25L, RPRD2, RPS19BP1, RPS27A, RPS6KL1, RSBN1, RSPH9, RTN4, RTN4RL1, RUBCNL, RUFY4, RUNX1, RUNX3,
RXRB, RXYLT1, RYK, RYR1, S100A9, SACK1F, SACS, SAFB2, SALL1, SALL4, SART3, SAXO6, SBNO2, SCAF4, SCAMP4, SCARNA6, SCGB1A1, SCGN, SCIMP, SCIN, SCN3B, SCO2, SCOC, SCTR, SDCBP,
SDHC, SDHD, SDK2, SDSL, SEC11A, SECISBP2, SECISBP2L, SELENOP, SEM1, SEMA3F, SEMA3G, SEMA4D, SEPTIN4, SEPTIN6, SERF1A, SERINC2, SERPINA9, SERPINB2, SERPINB5, SERPINB7, SERPINB9, SERPINE1, SERPINF2, SERTM1, SETD5,
SETDB1, SF1, SF3B2, SF3B4, SH2D1B, SH3BP5L, SH3GL3, SHARPIN, SHCBP1L, SHD, SHISA5, SIGLEC1, SIK2, SIN3B, SINHCAF, SIPA1L1, SIPA1L2, SIT1, SLAIN1, SLC12A5, SLC12A7, SLC16A6, SLC1A2, SLC25A19, SLC25A24,
SLC25A25, SLC25A45, SLC30A2, SLC34A3, SLC35B4, SLC35F4, SLC35G6, SLC38A2, SLC39A7, SLC3A2, SLC44A3, SLC46A3, SLC48A1, SLC49A4, SLC6A4, SLC6A9, SLC75A1, SLC7A3, SLC7A6OS, SLC7A7, SLTM, SMAP2, SMCR8, SMDT1, SMIM11,
SMIM14, SMIM7, SMIM8, SMPD2, SNAP29, SNAP47, SNAPC5, SNHG12, SNN, SNORA21, SNORA75, SNORD104, SNORD47, SNORD67, SNRNP27, SNX17, SNX22, SOBP, SOWAHB, SOX18, SP1, SPAG1, SPAG4, SPATA22, SPATA2L,
SPATA3, SPC25, SPDL1, SPECC1, SPINT2, SPMAP1, SPRED2, SRA1, SRARP, SRF, SRPK1, SRSF3, SRSF9, SSC4D, SSH2, SSH3, SSR2, SSTR4, ST14, ST3GAL4, ST3GAL5, ST6GALNAC3, STAMBPL1, STAT1, STAT3,
STAT5B, STBD1, STEAP4, STIM2, STK24, STK36, STOM, STRA8, STX11, STX12, STYXL1, SULT6B1, SUOX, SUPT3H, SYNC, SYNCRIP, SYNDIG1L, SYNJ2BP, SYT11, SZRD1, TAB2, TADA3, TAF5L, TANGO6, TAOK1,
TARDBP, TARS2, TAS2R60, TATDN2, TBC1D14, TBC1D23, TBC1D24, TBPL2, TBX21, TBXAS1, TCAIM, TCF19, TCF4, TCHP, TDRD9, TEC, TEKT3, TENT2, TEX44, TEX46, TFAP2E, TFEB, TGIF1, TGS1, THOC5,
THRA, THUMPD2, TJAP1, TLK1, TMA7, TMBIM6, TMC8, TMCC1, TMCO5A, TMED6, TMED7, TMEM102, TMEM106A, TMEM106B, TMEM115, TMEM121B, TMEM144, TMEM150A, TMEM17, TMEM202, TMEM231, TMEM236, TMEM258, TMEM266, TMEM50A,
TMEM50B, TMEM52B, TMEM53, TMPO, TMPRSS7, TNFAIP3, TNFAIP8, TNFRSF1A, TNFSF13B, TNFSF4, TNIP1, TNIP3, TNK1, TNNC1, TNNC2, TNP2, TNXB, TOB2, TOMM20, TOMM20L, TOR1B, TP53INP1, TPD52L3, TPT1P1, TRA2A,
TRABD, TRAF1, TRAPPC3, TRAPPC4, TRAPPC5, TREM2, TREX2, TRIAP1, TRIB1, TRIM16, TRIM23, TRIM36, TRIM46, TRIM62, TRIM7, TRIM8, TRIO, TRIP12, TRIR, TRMT10A, TRMT44, TRNAU1AP, TRNP1, TSACC, TSFM,
TSKU, TSLIG1, TSPAN1, TSPOAP1, TSR2, TTC33, TTPA, TUBA1C, TUBB2A, TULP1, TULP4, TXNDC8, TXNRD3, TYRO3, UBASH3B, UBE2L3, UBE2N, UBE2V1, UBE2V2, UBE2Z, UBE4B, UBTD1, UFC1, UGT1A1, ULK3,
UNC119B, UNC50, UNC5A, UNC5C, UNC93B1, UNK, UPK3BL1, UQCC3, UQCRFS1, UROS, USH1G, USP15, USP17L5, USP18, USP27X, USP48, USP49, UTP25, UTP4, VASH2, VCAM1, VIRMA, VMP1, VOPP1, VPS28,
VPS41, VPS54, VRTN, VSIG10, WDPCP, WDR31, WDR75, WDR90, WEE1, WFDC3, WIPF1, WIPF2, WNT10B, XIST, XKR7, XPO1, XRCC3, XTBD1, XYLT2, YARS1, YTHDF1, ZAP70, ZBTB1, ZBTB17, ZBTB2,
ZC3H12C, ZC3H14, ZC3H15, ZC3H6, ZDHHC12, ZDHHC5, ZDHHC9, ZFR2, ZFTRAF1, ZKSCAN7, ZMAT5, ZMYND8, ZNF143, ZNF205, ZNF213, ZNF236, ZNF267, ZNF322, ZNF385A, ZNF410, ZNF420, ZNF569, ZNF593, ZNF664, ZNF692,
ZNF729, ZNF746, ZNF786, ZNRF4, ZP1, ZP3, ZSCAN12, ZSWIM3, ZSWIM8, ZZZ3

Set: SPI1-20176806-THIOMACROPHAGE-MOUSE
Study: PMID:20176806
